Organism: Homo sapiens
Source: Harmonizome dataset TISSUES Experimental Tissue Protein Expression Evidence Scores
Set type: tissue
Association: protein-tissue associations by integrating evidence from experimental studies
Measurement: association by data aggregation

Genes (1643):
DDI1, NRIP1, HSPG2, FLNA, CEBPB, SPTBN1, COL12A1, FLNB, FLNC, TLN1, GPI, FCGBP, NHERF4, AHNAK, MYH14, MYH6, MYH9, ITGA5, CALM1, TAGLN, ALPP, SEC61A1, COBLL1, STS, ENO1,
CSHL1, FKBP1A, WNT2, ILF2, ADAM12, PLTP, XRCC6, FTL, SERPINB2, HLA-B, HLA-A, RASA1, EZR, AZIN1, LGMN, TUBA1C, TUBA1B, STOM, GPC3, EEF1A1, CALU, DCN, RFPL4A, PSG9, PSG6,
PSG4, PSG5, PSG2, PSG3, PSG1, SLC38A1, SLC38A2, NCOA1, NCOA4, FBN1, HNRNPA1, HSPD1, TPI1, CTSL, CTSA, CTSB, CTSC, CTSD, RPL7A, STRAP, PPIA, SNRNP200, HLA-DQA1, XBP1, FDFT1,
IGF2, WBP2, COL6A2, KISS1, SH3GLB2, AKR1B1, DAB2, TMBIM6, TMBIM1, CGB5, HSD17B1, PGK1, OS9, HNRNPC, CD55, CD59, EWSR1, SERINC1, EEF1G, EEF1D, RPL8, RPL9, RPL6, RPL4, RPL3,
IGHG1, MCAM, ITM2B, PTGES3, LAPTM4A, PRSS8, RACK1, FTH1, PRKCSH, TUBB, CTNNA1, PTTG1IP, B2M, PSAP, LRPAP1, IGFBP3, IGFBP1, TXNIP, CLIC4, PEG10, H3-3B, ATP5F1A, LMNA, MARCKS, KRT7,
KRT8, LGALS3BP, ACADVL, ESAM, ATP5F1B, NHERF1, KRT19, KRT18, ELN, CYP19A1, HSPB1, HSPB8, PEDS1, HMOX1, HDLBP, PRPF8, QSOX1, TRIM28, ECM1, NAP1L1, CANX, CSF3R, TIMP3, TIMP2, DDX5,
HLA-C, PAPPA, ACTB, CERCAM, F13A1, BLTP3A, WARS1, NPAS2, FSTL3, FSTL1, UBC, PKM, NONO, EIF3C, EIF3D, LIMK2, PTBP1, CGA, CGB3, MSL3, TKT, LY6G5B, GPNMB, GSTP1, PSG11,
CAPZB, HMGB1, TGM2, EIF3L, EIF3A, ANXA1, ANXA2, ANXA5, MEST, THY1, MMP11, DNAH8, RAB7A, EFEMP1, DEPP1, SPINT2, SPINT1, SPARC, PRG2, PRDX1, MMRN2, CD36, RHOA, EBI3, ENG,
FLT1, P4HB, FBN2, ITIH5, TPP1, SURF4, GRN, VCL, VCP, BMP1, CAP1, LMBRD1, HSP90B1, FN1, GNAS, SLC44A2, HBB, CDKN1C, EIF1, TUSC3, LUM, RPS3A, TFRC, DDOST, WSB1,
GANAB, SPP1, CD74, SHISA5, TPM1, PERP, GBA1, GAPDH, SLC3A2, EIF4G2, HPGD, TACC2, ATF4, PLPP3, SDF4, RPL23A, BSG, SARS1, AMD1, SLC39A1, RBM6, HEXB, FBLN1, TGFBI, PAPPA2,
CCT3, CCT7, CCT4, CCT5, PGAM1, HMGA1, RPL13A, TFPI2, HSD3B1, RPLP0, LYVE1, DCUN1D2, HBA1, LARS2, SQSTM1, CSH2, CSH1, KRT23, SERPINE1, SERPINE2, PDLIM1, SLC25A3, TINAGL1, EHD1, PDIA6,
PDIA3, CD164, ARPC1A, EGFL6, ADM, CELF1, CD14, DDB1, EPAS1, ACTG1, ZNF207, QARS, BPGM, RNH1, NPM1, SERP1, EGFR, IMPDH2, CDH5, SEPTIN7, ALDH7A1, SARAF, KDELR1, CSRP1, ALB,
BCAR1, LDHA, LDHB, CFL1, SERPINH1, COL4A2, COL4A1, UQCRC1, SRSF5, SRSF2, SLC22A11, ARHGDIA, HBA2, CLTC, PCOLCE, SNRPB, ISM2, EFHB, ATP6AP1, RPS10, RPS17, SVEP1, MAP1LC3B, EIF4A1, EIF4A2,
TFPI, CLDN4, IRF7, RHOBTB3, VIM, AP2M1, MEG3, CSDE1, COL1A1, ARF1, CD46, MFSD2A, SMARCA5, COL6A3, ANXA11, HSP90AB1, PRKCZ, RPL15, RPL17, RPL10, RPL13, RPL18, MORF4L2, SAT1, ADGRG1,
CYP11A1, GDF15, PGF, A2M, SEMA3B, GABARAPL1, TAGLN2, NFKBIA, NUCB1, ARPC5, DDX17, TRIP13, DLK1, IQGAP1, VSIG4, SERPING1, LY6E, HSP90AA1, HSPA8, RPN2, RPS4X, PRELID3B, SLC25A6, RPS6, RPS5,
RPS3, RPS2, RPS9, RPSA, NEURL1, COL3A1, SLC2A1, DPP4, ACTA2, HTRA1, BZW2, TPT1, VGLL3, APLP2, CAPN6, HBG2, GPX3, EIF4H, EIF4B, SND1, RPL10A, USP1, BGN, ALDOA, CPS1,
GNGT1, CAVIN1, PHACTR2, ERGIC3, CALM2, DAG1, BTG1, PSMB4, PSMB1, RPL12, MTCH1, MCL1, ODC1, GHITM, RPL18A, ACSS1, ILF3, SAFB, CDC37, SAMD4B, XRCC5, PLA2G2A, KLHDC3, ACTN1, BEX3,
ACTN4, GDI2, GDI1, SERF2, ADIPOR1, TUBA1A, PSMD13, RTF2, MOB4, CALR, LSAMP, LRAT, NFYC, CYTH3, PAM, DCC, TLE5, CALCOCO1, IFI30, PSG8, CKMT1B, HSD11B2, ISYNA1, YBX1, CDIPT,
UBA52, NID1, HNRNPA3, HNRNPA0, TYMP, PDPN, UBA1, GLUL, ACOT13, PLAC1, NACA, FERMT2, VWF, SI, STRA6, SIGLEC14, YWHAQ, YWHAH, YWHAB, YWHAE, PLD3, RPSA2, RBM23, COL9A3, RRM2,
TF, NECTIN3, DCTN2, ITGB1, ITGB5, RAN, MAOA, TEAD3, PEF1, GDAP2, CRISPLD2, DYNLL1, GLO1, SLC31A2, COL1A2, COL6A1, MORF4, SIAH1, MAPK1IP1L, DSP, THBD, CAPZA2, CAPZA1, CPVL, TCL6,
KRT6A, COMT, EFHD1, SOD1, VWA1, NUP153, STAT5B, CREB3L2, SERPINA3, MUC15, RAB5C, NASP, RPS24, RPS25, RPS20, CHMP1A, ENTPD3, WDR6, WDR1, CCNDBP1, NREP, ATP6V1E1, HSD17B2, PEBP1, SLC29A1,
CBX3, SSR2, HM13, OXA1L, CREG1, TMED4, TMED2, HNRNPU, TMED9, HNRNPK, FASN, HNRNPF, CD99L2, EEA1, SERINC3, SERINC2, OTUB1, OAZ1, RPL5, SCD, TMEM69, ITM2C, RPL7, OLFML3, TBC1D10A,
WDR45, C5orf24, RARS1, PHGDH, EPRS1, KIAA0319L, NOP53, HSPA1A, MAT2A, S100A11, DAPK1, PSMD3, PSMD2, COPS7A, PI4KAP2, MAN1A2, NMT1, UBE2L3, STT3B, SLC13A3, ZC3H13, PNP, APP, IGFBP4, IGFBP5,
APLNR, CLIC1, SRRM2, GNA14, MFGE8, OGDH, H3-3A, CSNK1A1, RAP1B, TFG, MATN2, GULP1, TMEM109, FRZB, TFAP2A, CHMP2B, MACROH2A1, POLDIP3, UBE2D3, EDNRB, CAV1, LMNB2, SIGMAR1, SLC40A1, CPZ,
KRT17, TM9SF1, TM9SF3, TM9SF2, CMTM3, FUS, CLK1, KPNA2, B4GALT1, PDCD4, MGST3, PISD, ACTR10, ACTR1A, TRIM29, PTPA, TBC1D25, SKP2, SKP1, AHCY, SLC7A8, HLA-E, PLOD1, RAD21, DLG5,
FUT8, DDX39B, GH2, STARD10, NOP56, MGAT1, MMP2, SHMT2, LTAP1, CTNND1, MAN2B1, UBB, ZBTB1, TMX2, DAZAP2, LCP1, LAMP2, ASAH1, PARP1, TICAM2, ARL6IP5, ARL6IP1, SEC31A, PRKAR1A, BTF3,
AGPAT5, EIF3CL, UBR4, CCNC, SDHA, EIF3H, EIF3I, EIF3E, SAE1, ATP6V1C2, CAST, TMSB15A, ANXA6, NXF1, GCN1, BCAP31, PXN, TARDBP, ANGPTL4, PFN1, CALD1, CLN3, EFEMP2, HNRNPH1, KLHL21,
PRCP, NLRP2, ZFP36, COPB2, SNX17, EEF1B2, CIRBP, PRDX6, PRDX3, CD34, RHOC, HIGD1A, TMEM184B, MICB, TPR, TMED10, PRSS23, WAC, RNASE9, TOMM20, SDC1, SDC2, SNRNP70, RPL31, IDH3B,
CNDP2, FLOT1, EMC1, ANK3, COTL1, NET1, RBM39, TIE1, UGGT1, UPP1, GAD1, MYL6, MPP1, MYLK, YME1L1, GORASP2, FNDC3A, GMPR2, ATP2A2, ATP1A1, MLF2, RAC1, TAX1BP1, IL6ST, IL2RB,
B3GNT3, AAMP, DDX23, AFF1, PTCD3, SLC43A2, GPAA1, GDE1, NAPA, GNG12, SEC24A, RUVBL2, ENSA, NECAP2, MAGED1, MAGED2, AURKAIP1, PDE4DIP, HMGN2, HMGN1, CPSF7, CRH, CD63, CD68, ERP44,
SERPINF1, RAB2A, TNS3, TPM3, CCT6A, CANT1, ZFAT, MS4A14, FSCN1, RDH11, EIF4G1, CD151, ATF3, SLC2A11, HERPUD1, FCGRT, TRA2B, TSC22D1, ADAMTSL4, TRPV6, UBE2H, UBE2A, EIF5, EIF6, CRIM1,
TNFAIP1, SDCBP, CSE1L, SLC39A8, SLC39A7, RBM4, RBM3, HEXA, RBMX, FBLN2, FBLN5, FBXO7, CORO1B, WASF2, YWHAZ, NAGA, WLS, MFAP4, SNAP23, LITAF, TNFSF10, CCT8, CCT2, WNK1, ATP1B3,
SNX6, SNX5, NEU1, EFNA1, APEX1, LRPPRC, FDPS, PNISR, FAM156A, DPYD, RPLP2, RPLP1, SLC16A3, PEX19, HADHB, HADHA, MT-ATP8, PSMC1, PSMC4, PHB2, LUC7L2, MATR3, TPST2, MCM5, PDZD2,
LASP1, SCARB2, SCARB1, NIBAN2, CCNB1, DDT, LAMC3, LAMC1, MDH2, PDLIM5, ZDHHC8, TM4SF1, RYBP, KPNB1, RTN3, IER2, HUWE1, RAB1A, TMEM243, GAA, PON2, UGP2, NECTIN2, EHD2, CD163,
C1orf115, DDX41, EPS8L1, TENT5A, CD200, VEZT, PLIN2, EGFL7, JUNB, MOV10, CD276, FUCA2, IMPA2, PLAGL1, H1-0, CLU, SEMA6A, LMAN1, LMAN2, SNORA29, IDH2, ROBO4, AKAP12, AKAP13, SLC5A6,
NR1H2, MED24, SEPTIN9, SEPTIN2, YARS1, ALDH4A1, KDELR2, YAE1, RBM12, MVP, CYB5R3, CYB5R1, RBBP6, CD99, CD274, RAD23B, RNF10, CFAP144, UQCRC2, GJA1, TARS1, TUFM, MBNL3, NDRG1, SRSF3,
EIF2AK1, PIGT, PUF60, TALDO1, PALM2AKAP2, CDK5RAP3, NUCLEOLIN, SMPDL3A, PPP1R15B, CLTA, CPNE1, SNRPN, LIPA, LIPG, RTCB, ATP6AP2, RBBP7, NARS1, LRFN4, SAXO1, GNAI2, RPS13, RPS11, RPS16, RPS14,
RPS18, RRAGA, PTPRG, PTPRF, RAB11B, MRFAP1, TNFRSF1A, RHOBTB1, DAP, LRP10, AGL, ARF4, SUB1, GKAP1, FCGR2B, FCGR2C, ARHGAP8, IDO1, PTP4A1, PA2G4, POLR2A, SGK1, ACP1, MIR1244-1, SACS,
CDK2, TOMM34, RPL11, RPL19, GSE1, PPP2R1A, PGD, FAM223B, SLC9A1, TBX3, HNRNPA2B1, PCBP2, PCBP1, C1QL3, TOM1, SPARCL1, MYOF, STK26, TCF25, ATP5PB, CDSN, PABPC1, GOLPH3, RRBP1, SERBP1,
CYB5B, PHLDB2, POR, ST3GAL4, PPM1G, LIN28B, ADI1, C7, PPP1CB, PPP1CA, SRP9, ZYX, PPP2CA, NGRN, ARPC2, CDC50A, PGRMC2, SAMD12, ARHGAP17, DRC5, COPA, COPE, RBMS1, NPIPB3, PMP22,
TNPO1, METTL3, ARL8B, CRYBG1, RNF185, NDN, DDX3X, PICALM, GATA2, GATA3, CCND3, NDUFV1, LAMA1, LAMA5, F5, CCN1, DSTN, VSIR, HSPA2, HSPA5, HSPA9, LIFR, HNRNPDL, DAP3, RPN1,
TMEM43, SLC25A5, IFNGR2, RPS7, RPS8, RPL28, RPL27, RPL21, RPL22, F11R, SLC2A3, MCRIP2, FMOD, GOT2, BCAM, TECR, DUSP6, DUSP1, PEA15, BZW1, ADGRG6, VGLL1, CD300LF, CAPN1, GRAMD2B,
MAN1C1, GM2A, YIPF3, SPTAN1, LRRC75A, YPEL5, FAM13A, APH1A, HBG1, VCAN, ITGA6, CRTAP, SIDT2, MAGT1, VMP1, ERGIC2, CALM3, SPG21, GSDMD, MYDGF, CHMP3, JPT1, LPCAT3, LPCAT1, LNPEP,
DDIT4, ATP5F1C, NPC2, FCER1G, PSMB7, PSMB6, PSMB5, MACROD1, SELENOF, CHMP4B, DENND2B, ST7, GPATCH2, SORBS2, FKBP10, BCLAF1, RPL17P9, MAP1B, MAP1S, EPB41L3, GSDME, PCNA, PCNP, DKK1, PPT1,
ADAM15, DYNC1I2, LAMB1, LAMB2, ADSL, JPT2, RSRC2, NUP107, CDC42EP4, ABI1, TIMP1, NUCKS1, ELAC2, BACC1, GLT8D1, MRGPRF, SERPINB9, SERPINB6, ELP2, KLHDC2, SPATA13, SPATA17, MMS19, RAB6A, SPART,
TSPAN13, TSPAN14, SYNCRIP, PDXK, INSL4, RTN1, NOTCH3, RAPGEF1, MARK3, TPD52L2, USP9X, PLOD3, APEH, KCTD12, SLC25A39, RIMKLB, ANAPC5, PSMD11, PSMD10, PSMD12, HMGB3, CHPF, DHX29, CLEC1A, RFC2,
NUP62, CSF1R, CCNI2, CYTH2, CYTH4, ARCN1, INTS11, PDHA1, LYPD3, CD24, NKIRAS2, PSG7, LSM4, FAM27C, SMARCC2, STIP1, NCOA3, IDI1, MESD, HNRNPAB, HOXA6, TYMS, UBA6, UBA2, GNS,
IP6K2, KATNBL1, DLX3, SYNGR2, USP10, UBAC2, UBAC1, SUPT5H, FXR1, RHBDD2, CHCHD2, CHCHD3, NRP1, SYNPO2, CNBP, BASP1, ROCK1, DOCK9, PPIF, PPIB, NAA50, TPPP3, RBM22, ARL1, RRM1,
TAPBPL, SRSF11, SRSF10, SLC4A2, DCTN1, ITGB2, ITGB4, EXT2, HNRNPR, C1QBP, HNRNPL, GOLGB1, GADD45G, SLCO2B1, MAP7, YY1AP1, HK1, PDHB, GATD3, AARS1, TUG1, NADSYN1, UBTF, RELA, COPS2,
COPS3, COPS5, GPS1, CARHSP1, WBP1, TCEAL9, TGFB1I1, MRPL10, RTRAF, DNPEP, EMILIN1, DDX24, MTUS1, BPNT2, DST, ZNF83, TRPC4AP, RPL37A, NFATC4, AP2B1, VTI1B, CHSY1, MYADM, FOS, PRAG1,
UPF1, KRT6C, LTA4H, ZDHHC20, KCNN4, ISLR, PKIB, FOXRED2, ANP32B, ANP32A, MBTD1, NEDD9, RAB5A, RAB5B, COX6C, OGT, SLC35H1, KRI1, AUP1, RPS27, RPS23, RPS21, RPS29, PREB, GLG1,
ENTPD1, PROCR, SEL1L, CGB1, EMP1, TMSB4X, SNX32, IRGQ, NUS1, HSD17B4, ALDH3B2, IL33R, PFKP, PFKL, SSR1, SSR4, PAGE4, SLC12A4, CHURC1, CDH11, CKAP5, PCMT1, TMEM50A, HNRNPM, HNRNPD,
TADA3, SRP54, GTF3C5, GARS1, CHID1, ARL2BP, SH3BGRL, PINK1, FAM177B, DCAF7, DNMT1, TAC3, OAZ2, DVL3, KRAS, ACO2, ITM2A, BRWD1, PRM2, PDXDC1, CAMK2G, WDR46, ACO1, AMOTL2, VPS52,
DNAJC13, EDF1, SUPT16H, ECH1, DHX16, DHX15, LEPROT, DGCR2, MTFR1, GLOD4, TBC1D17, SCFD1, AHR, NR2C2AP, GPBP1, FHL2, FHL1, SPOP, DARS1, S100A10, GRK5, KLHL9, BSCL2, SYNE2, UBL5,
UBL3, PSMD4, PSMD1, COPS7B, PLBD1, ADCY7, YEATS2, HDAC1, HDAC2, ATIC, SYNM, SLC13A4, PMM2, ZC3H18, DHX9, SMAD3, PLRG1, PNN, CNPY2, SYPL1, CLIC5, SBDS, AP2A1, RRP7A, BRD4,
BRD2, CSF2RB, CSF2RA, ASAP1, OLR1, DYNC1LI2, SCAF11, CUX1, RAP1A, LDLR, LRRC41, ENDOU, INSR, PHC2, H2AZ1, BAIAP2, ALDH18A1, GLB1, APOD, NUFIP2, ALAS2, MAGEF1, TRIP6, NEK7, CCSAP,
HP, TRMT2A, PITPNA, LMNB1, MRPS27, MRPS22, MPZL2, CPM, CPD, KRT14, GABRE, NBPF1, TM9SF4, ACAA1, CMTM2, CMTM1, SMARCE1, CLK3, TMEM150A, IGHV1-69, KPNA6, KPNA4, GOLT1B, B4GALT3, B4GALT4,
PBXIP1, TCF21, ARFGEF2, KARS1, TMEM59, LSR, VAPA, CDO1, TMSB10, AGRN, TRIM25, BAG6, KMO, ATXN10, MYL12B, MYL12A, MYLIP, TWF1, TWF2, FAM120A, USO1, PSPC1, PTGDS, SLC27A2, AK2,
TBCD, MME, BCKDK, EXOSC3, LRRFIP1, LPAR6, ACKR3, ERP29, MAEA, AOC3, SEMA7A, DDX1, SLC7A7, SLC7A5, SLC7A2, IPO4, IPO5, NRBP1, PAQR3, SIL1, PELO, FUT6, CGGBP1, ATP5MF, SF1,
PLXND1, NAE1, ETS2, GLRX, USP34, UBAP2L, SUPT7L, JUN, JUP, ANXA8L1, NFAT5, NBR1, EXOC6B, PUM1, MRFAP1L1, CLCA1, SMAGP, OGA, ITPK1, H3-4, ATP6V0C, LAMP1, CD81, BNIP3L, BRI3,
REEP5, REEP4, LONP1, RCC2, SPTLC3, SPTLC1, ABCD1, ZNF292, UQCRH, ATP6V0D1, PTPN1, ARRB1, PSMA2, AKAP8L, PSMA1, PSMA7, PSMA4, GUCD1, AGPAT1, FOXO4, CCNI, NCKAP1, GLMP, EIF3M, EIF3B,
EIF3F, RALY, RALB, DNAJB9, DNAJB1, DNAJB6, NSG1, RBM8A, ANXA4, ANXA7, PYGB, OSER1, PGM1, RPL35A, VPS35, KCNK15, HYOU1, GATC, EGLN3, ETF1, GNB2, SYMPK, UCHL1, PRELID1, PPP6R3,
PXDN, NPEPPS, HNRNPUL2, HNRNPUL1, PAIP1, DCAF12, DCAF11, PAPSS2, UROD, ANPEP, EI24, NUDT21, SPIN1, LPP, LPL, JAM2, JAM3, PSEN1, LOXL1, LOXL2, SELENBP1, NSFL1C, LAS1L, COPB1, POGLUT3,
CTDSP1, CTDSP2, CTDSPL, SMTN, TMEM87A, EIF4EBP2, NUMB, MMADHC, PLS3, GPRASP2, APOA1, XPO1, NOLC1, MED1, AFP, AREG, PITX2, RDH13, IFI27, GALT, CSNK2B, SMARCB1, MAFF, RCN2, RCN1,
SELENOH, RHOB, DUS1L, ELL3, CTTN, EIF2S1, EIF2S2, TWIST1, DHRS2, NABP1, ECHS1, FAM81B, SET, SCIN, LTBR, MAP3K7, SETD3, IGHA1, MAST4, RBFOX2, TLN2, TMEM167A, RNASE1, TOP2B, TOP2A,
RPL37, DGKZ, TXNDC12, RHEB, FLOT2, BSDC1, EXOC5, CENPO, CENPT, DHX38, HACD3, BOLA2, PHB1, XAGE3, SH3GL1, LYPLA2, C6orf89, STEAP4

Gene set: organism form
